Organism: Xenopus tropicalis
Source: Alliance of Genome Resources disease annotations
Evidence codes: IEA electronic annotation

Associated genes (1):
- atf6 (activating transcription factor 6): implicated via orthology, IEA based on ATF6 (Hsa), Atf6 (Mmu)

Disease: achromatopsia 7
An achromatopsia that has material basis in homozygous or compound heterozygous mutation in the ATF6 gene on chromosome 1q23.
Identifier: DOID:0110009
Synonyms: ACHM7; ATF6-related condition; ATF6-RELATED DISORDERS
Parent terms: is a autosomal recessive disease; is a achromatopsia
